# Endothelial microparticle

Organism: Homo sapiens
Source: Enrichr library Jensen COMPARTMENTS
Set type: proteins located in a subcellular compartment
Resource: http://compartments.jensenlab.org/

Genes (56):
- VCAM1 (vascular cell adhesion molecule 1)
- HSA-LET-7D-5P
- KDR (kinase insert domain receptor)
- ITGB3 (integrin subunit beta 3)
- CILK1 (ciliogenesis associated kinase 1)
- FCGR3B (Fc gamma receptor IIIb)
- F3 (coagulation factor III, tissue factor)
- VEGFA (vascular endothelial growth factor A)
- ITGA2B (integrin subunit alpha 2b)
- HSA-MIR-126-3P
- THBD (thrombomodulin)
- CDH5 (cadherin 5)
- HSA-MIR-191-5P
- LILRA3 (leukocyte immunoglobulin like receptor A3)
- CD34 (CD34 molecule)
- GP1BA (glycoprotein Ib platelet subunit alpha)
- HSA-MIR-222-3P
- GP9 (glycoprotein IX platelet)
- TNF (tumor necrosis factor)
- ITGAM (integrin subunit alpha M)
- IRX2-DT (IRX2 divergent transcript)
- ITGAV (integrin subunit alpha V)
- HSA-MIR-19B-3P
- MCAM (melanoma cell adhesion molecule)
- IL6 (interleukin 6)
- SLC20A1 (solute carrier family 20 member 1)
- SELP (selectin P)
- HSA-LET-7B-5P
- VWF (von Willebrand factor)
- CLEC11A (C-type lectin domain containing 11A)
- SERPINA7 (serpin family A member 7)
- SERPINE1 (serpin family E member 1)
- MAEA (macrophage erythroblast attacher, E3 ubiquitin ligase)
- SPRED1 (sprouty related EVH1 domain containing 1)
- PROCR (protein C receptor)
- JMJD6 (jumonji domain containing 6, arginine demethylase and lysine hydroxylase)
- HHIP (hedgehog interacting protein)
- ENG (endoglin)
- MMP2 (matrix metallopeptidase 2)
- CRP (C-reactive protein)
- PROM1 (prominin 1)
- CEACAM8 (CEA cell adhesion molecule 8)
- ESAM (endothelial cell adhesion molecule)
- SELE (selectin E)
- NOS3 (nitric oxide synthase 3)
- ICAM1 (intercellular adhesion molecule 1)
- FCGR3A (Fc gamma receptor IIIa)
- PLAT (plasminogen activator, tissue type)
- MRRF (mitochondrial ribosome recycling factor)
- ANXA5 (annexin A5)
- UBAP1 (ubiquitin associated protein 1)
- HBA1 (hemoglobin subunit alpha 1)
- MFGE8 (milk fat globule EGF and factor V/VIII domain containing)
- PTPRC (protein tyrosine phosphatase receptor type C)
- GMPS (guanosine monophosphate synthase)
- FLT1 (fms related receptor tyrosine kinase 1)
